BIOCARTA_RHODOPSIN_PATHWAY
Homo sapiens, MSigDB C2, Enrichment Map gene sets

Genes (8):
- GRK1 (G protein-coupled receptor kinase 1)
- PDE6A (phosphodiesterase 6A)
- PDE6G (phosphodiesterase 6G)
- RCVRN (recoverin)
- RHO (rhodopsin)
- SAG (S-antigen visual arrestin)
- SLC25A18 (solute carrier family 25 member 18)
- SLC25A22 (solute carrier family 25 member 22)
